# Ets1 (Ets proto-oncogene 1, transcription factor)

Organism: Mus musculus
Source: TFLink, small-scale evidence

Targets (113):
- Angpt2 (angiopoietin 2): inferred by curator [TRRUST]; PMID 18720385, 17287278, 29087512
- Anpep (alanyl aminopeptidase, membrane): chromatin immunoprecipitation assay, inferred by curator [GTRD, TRED, TRRUST]; PMID 17202159, 29087512, 9786929, 27924024
- Atp2a3 (ATPase, Ca++ transporting, ubiquitous): chromatin immunoprecipitation assay, inferred by curator [GTRD, TRED]; PMID 27924024, 17202159
- B3galt4 (UDP-Gal:betaGlcNAc beta 1,3-galactosyltransferase, polypeptide 4): chromatin immunoprecipitation assay, inferred by curator [GTRD, TRED]; PMID 27924024, 17202159
- Bmp4 (bone morphogenetic protein 4): chromatin immunoprecipitation assay, inferred by curator [GTRD, TRRUST]; PMID 29087512, 15695386, 27924024
- Ca5a (carbonic anhydrase 5A): chromatin immunoprecipitation assay, inferred by curator [GTRD, TRED]; PMID 27924024, 17202159
- Ccl2 (C-C motif chemokine ligand 2): inferred by curator [TRRUST]; PMID 16888027, 29087512, 21372295
- Ccl3 (C-C motif chemokine ligand 3): chromatin immunoprecipitation assay, inferred by curator [GTRD, TRED]; PMID 27924024, 17202159
- Ccn2 (cellular communication network factor 2): inferred by curator [TRRUST]; PMID 29087512, 16469114
- Cd3d (CD3 antigen, delta polypeptide): chromatin immunoprecipitation assay, inferred by curator [GTRD, TRRUST]; PMID 12324448, 29087512, 27924024
- Cd4 (CD4 antigen): chromatin immunoprecipitation assay, inferred by curator [GTRD, TRRUST]; PMID 8356078, 29087512, 27924024
- Cd5 (CD5 antigen): chromatin immunoprecipitation assay, inferred by curator [GTRD, TRED]; PMID 27924024, 17202159
- Cd79b (CD79B antigen): chromatin immunoprecipitation assay, inferred by curator [GTRD, TRED]; PMID 27924024, 17202159
- Cdh5 (cadherin 5): inferred by curator [TRED, TRRUST]; PMID 17202159, 29087512, 10828886
- Cdkn2a (cyclin dependent kinase inhibitor 2A): chromatin immunoprecipitation assay, inferred by curator [GTRD, TRRUST]; PMID 15520862, 11234019, 29087512, 27924024
- Csf1r (colony stimulating factor 1 receptor): chromatin immunoprecipitation assay, inferred by curator [GTRD, TRRUST]; PMID 29087512, 27924024, 7964503
- Csf2 (colony stimulating factor 2 (granulocyte-macrophage)): inferred by curator [TRED]; PMID 17202159
- Csf3r (colony stimulating factor 3 receptor): chromatin immunoprecipitation assay, inferred by curator [GTRD, TRRUST]; PMID 29087512, 27924024, 7964503
- Dntt (deoxynucleotidyltransferase, terminal): inferred by curator [TRED]; PMID 17202159
- Ebf1 (early B cell factor 1): chromatin immunoprecipitation assay, inferred by curator [GTRD, TRRUST]; PMID 29087512, 27924024, 17101802
- Ebi3 (Epstein-Barr virus induced gene 3): chromatin immunoprecipitation assay, inferred by curator [GTRD, TRED]; PMID 27924024, 17202159
- Ecm1 (extracellular matrix protein 1): chromatin immunoprecipitation assay, inferred by curator [GTRD, TRED]; PMID 27924024, 17202159
- Egr1 (early growth response 1): chromatin immunoprecipitation assay, inferred by curator [GTRD, TRRUST]; PMID 27924024, 29087512, 9207063
- Eif2ak2 (eukaryotic translation initiation factor 2-alpha kinase 2): chromatin immunoprecipitation assay, inferred by curator [GTRD, TRED]; PMID 27924024, 17202159
- Elane (elastase, neutrophil expressed): inferred by curator [TRED]; PMID 17202159
- Elavl1 (ELAV like RNA binding protein 1): chromatin immunoprecipitation assay, inferred by curator [GTRD, TRED]; PMID 27924024, 17202159
- Emsy (EMSY, BRCA2-interacting transcriptional repressor): chromatin immunoprecipitation assay, inferred by curator [GTRD, TRRUST]; PMID 27924024, 29087512, 24582497
- Erg (ETS transcription factor): chromatin immunoprecipitation assay, inferred by curator [GTRD, TRRUST]; PMID 29087512, 27924024, 7731694
- Fcgrt (Fc fragment of IgG receptor and transporter): chromatin immunoprecipitation assay, inferred by curator [GTRD, TRED]; PMID 27924024, 17202159
- Fgl2 (fibrinogen-like protein 2): chromatin immunoprecipitation assay, inferred by curator [GTRD, TRED]; PMID 27924024, 17202159
- Fli1 (Fli1 proto-oncogene, ETS transcription factor): chromatin immunoprecipitation assay, inferred by curator [GTRD, TRED, TRRUST]; PMID 17202159, 19829305, 29087512, 27924024
- Flii (flightless I actin binding protein): chromatin immunoprecipitation assay, inferred by curator [GTRD, TRED, TRRUST]; PMID 17202159, 19829305, 29087512, 27924024
- Fos (Fos proto-oncogene, AP-1 transcription factor subunit): chromatin immunoprecipitation assay, inferred by curator [GTRD, TRRUST]; PMID 29087512, 27924024, 8016110
- Foxp3 (forkhead box P3): chromatin immunoprecipitation assay, inferred by curator [GTRD, TRRUST]; PMID 29087512, 27924024, 20574810
- Gata1 (GATA binding protein 1): chromatin immunoprecipitation assay, inferred by curator [GTRD, TRED]; PMID 27924024, 17202159
- Ggh (gamma-glutamyl hydrolase): chromatin immunoprecipitation assay, inferred by curator [GTRD, TRED]; PMID 27924024, 17202159
- Hbegf (heparin-binding EGF-like growth factor): chromatin immunoprecipitation assay, inferred by curator [GTRD, TRED]; PMID 27924024, 17202159
- Hmox1 (heme oxygenase 1): chromatin immunoprecipitation assay, inferred by curator [GTRD, TRRUST]; PMID 27924024, 29087512, 15590657
- Igbp1 (immunoglobulin (CD79A) binding protein 1): chromatin immunoprecipitation assay, inferred by curator [GTRD, TRED]; PMID 27924024, 17202159
- Ighm (immunoglobulin heavy constant mu): inferred by curator [TRRUST]; PMID 29087512, 8754855
- Ikzf1 (IKAROS family zinc finger 1): inferred by curator [TRRUST]; PMID 29087512, 25301737
- Il10 (interleukin 10): chromatin immunoprecipitation assay, inferred by curator [GTRD, TRRUST]; PMID 22266280, 29087512, 27924024
- Il12b (interleukin 12b): inferred by curator [TRED]; PMID 17202159
- Il3ra (interleukin 3 receptor, alpha chain): chromatin immunoprecipitation assay, inferred by curator [GTRD, TRED]; PMID 27924024, 17202159
- Il5 (interleukin 5): chromatin immunoprecipitation assay, inferred by curator [GTRD, TRRUST]; PMID 29087512, 27924024, 16373364
- Il7r (interleukin 7 receptor): chromatin immunoprecipitation assay, inferred by curator [GTRD, TRRUST]; PMID 21148801, 29087512, 27924024
- Itga2b (integrin alpha 2b): chromatin immunoprecipitation assay, inferred by curator [GTRD, TRRUST]; PMID 29087512, 27924024, 10210321
- Itga3 (integrin alpha 3): chromatin immunoprecipitation assay, inferred by curator [GTRD, TRED]; PMID 27924024, 17202159
- Itgav (integrin alpha V): chromatin immunoprecipitation assay, inferred by curator [GTRD, TRED]; PMID 27924024, 17202159
- Itgb3 (integrin beta 3): chromatin immunoprecipitation assay, inferred by curator [GTRD, TRED]; PMID 27924024, 17202159
- Kcnh2 (potassium voltage-gated channel, subfamily H (eag-related), member 2): inferred by curator [TRRUST]; PMID 29087512, 7731694
- Kdr (kinase insert domain protein receptor): chromatin immunoprecipitation assay, inferred by curator [GTRD, TRED]; PMID 27924024, 17202159; inferred by curator [TRRUST]; PMID 11049987, 29087512, 12464608
- Kit (Kit proto-oncogene receptor tyrosine kinase): chromatin immunoprecipitation assay, inferred by curator [GTRD, TRED]; PMID 27924024, 17202159
- Krt18 (keratin 18): inferred by curator [TRED]; PMID 17202159
- Krt8 (keratin 8): inferred by curator [TRED, TRRUST]; PMID 7683460, 17202159, 29087512
- Ltbr (lymphotoxin B receptor): chromatin immunoprecipitation assay, inferred by curator [GTRD, TRRUST]; PMID 29087512, 27924024, 22742857
- Mapk1 (mitogen-activated protein kinase 1): chromatin immunoprecipitation assay, inferred by curator [GTRD, TRED]; PMID 27924024, 17202159
- Mapk3 (mitogen-activated protein kinase 3): chromatin immunoprecipitation assay, inferred by curator [GTRD, TRED]; PMID 27924024, 17202159
- Mef2a (myocyte enhancer factor 2A): chromatin immunoprecipitation assay, inferred by curator [GTRD, TRED]; PMID 27924024, 17202159
- Met (met proto-oncogene, receptor tyrosine kinase): inferred by curator [TRRUST]; PMID 29087512, 14760865
- Mmp13 (matrix metallopeptidase 13): inferred by curator [TRED, TRRUST]; PMID 17202159, 29087512, 9178763
- Mmp14 (matrix metallopeptidase 14 (membrane-inserted)): chromatin immunoprecipitation assay, inferred by curator [GTRD, TRED]; PMID 27924024, 17202159
- Mmp1a (matrix metallopeptidase 1a (interstitial collagenase)): inferred by curator [TRRUST]; PMID 11556732, 29087512, 10949659, 17283078
- Mmp2 (matrix metallopeptidase 2): inferred by curator [TRED]; PMID 17202159
- Mmp3 (matrix metallopeptidase 3): inferred by curator [TRED, TRRUST]; PMID 17202159, 29087512, 10949659
- Mmp9 (matrix metallopeptidase 9): chromatin immunoprecipitation assay, inferred by curator [GTRD, TRED, TRRUST]; PMID 17202159, 27924024, 29087512, 10949659
- Mrc1 (mannose receptor, C type 1): inferred by curator [TRED]; PMID 17202159
- Myc (Myc proto-oncogene, bHLH transcription factor): chromatin immunoprecipitation assay, inferred by curator [GTRD, TRED]; PMID 27924024, 17202159
- Nanos3 (nanos C2HC-type zinc finger 3): inferred by curator [TRRUST]; PMID 15180995, 29087512
- Ncdn (neurochondrin): chromatin immunoprecipitation assay, inferred by curator [GTRD, TRED]; PMID 27924024, 17202159
- Nol3 (nucleolar protein 3 (apoptosis repressor with CARD domain)): inferred by curator [TRED]; PMID 17202159
- Nos3 (nitric oxide synthase 3, endothelial cell): chromatin immunoprecipitation assay, inferred by curator [GTRD, TRRUST]; PMID 15180995, 29087512, 27924024
- Npr1 (natriuretic peptide receptor 1): chromatin immunoprecipitation assay, inferred by curator [GTRD, TRRUST]; PMID 19487584, 16517010, 20864529, 27924024, 29087512, 18651838
- Nr2f1 (nuclear receptor subfamily 2, group F, member 1): inferred by curator [TRRUST]; PMID 11784326, 29087512
- Nr2f2 (nuclear receptor subfamily 2, group F, member 2): chromatin immunoprecipitation assay, inferred by curator [GTRD, TRED, TRRUST]; PMID 17202159, 27924024, 29087512, 15541767
- Oprd1 (opioid receptor, delta 1): chromatin immunoprecipitation assay, inferred by curator [GTRD, TRED, TRRUST]; PMID 17202159, 29087512, 11583993, 27924024
- Pcyt1a (phosphate cytidylyltransferase 1, choline, alpha isoform): chromatin immunoprecipitation assay, inferred by curator [GTRD, TRED, TRRUST]; PMID 27924024, 17202159, 19168148, 29087512, 16157598
- Pf4 (platelet factor 4): inferred by curator [TRED, TRRUST]; PMID 17202159, 12609849, 29087512
- Pkd1 (polycystin 1, transient receptor potential channel interacting): chromatin immunoprecipitation assay, inferred by curator [GTRD, TRED]; PMID 27924024, 17202159
- Plau (plasminogen activator, urokinase): chromatin immunoprecipitation assay, inferred by curator [GTRD, TRED]; PMID 27924024, 17202159
- Prdm1 (PR domain containing 1, with ZNF domain): chromatin immunoprecipitation assay, inferred by curator [GTRD, TRRUST]; PMID 27924024, 29087512, 24019486
- Prf1 (perforin 1 (pore forming protein)): chromatin immunoprecipitation assay, inferred by curator [GTRD, TRED]; PMID 27924024, 17202159
- Prtn3 (proteinase 3): inferred by curator [TRED]; PMID 17202159
- Psen1 (presenilin 1): chromatin immunoprecipitation assay, inferred by curator [GTRD, TRED]; PMID 27924024, 17202159
- Ptgs2 (prostaglandin-endoperoxide synthase 2): chromatin immunoprecipitation assay, inferred by curator [GTRD, TRED, TRRUST]; PMID 17202159, 29087512, 12695520, 27924024
- Pthlh (parathyroid hormone-like peptide): inferred by curator [TRED]; PMID 17202159
- Rdh7 (retinol dehydrogenase 7): inferred by curator [TRED]; PMID 17202159
- Retnla (resistin like alpha): inferred by curator [TRRUST]; PMID 17127463, 29087512
- Rnf11 (ring finger protein 11): chromatin immunoprecipitation assay, inferred by curator [GTRD, TRED, TRRUST]; PMID 17202159, 29087512, 27924024, 15707580
- Runx2 (runt related transcription factor 2): chromatin immunoprecipitation assay, inferred by curator [GTRD, TRRUST]; PMID 27924024, 29087512, 12560895
- Runx3 (runt related transcription factor 3): chromatin immunoprecipitation assay, inferred by curator [GTRD, TRRUST]; PMID 29087512, 27924024, 19917777
- Sell (selectin, lymphocyte): chromatin immunoprecipitation assay, inferred by curator [GTRD, TRRUST]; PMID 19041738, 29087512, 27924024
- Serpinb5 (serine (or cysteine) peptidase inhibitor, clade B, member 5): chromatin immunoprecipitation assay, inferred by curator [GTRD, TRRUST]; PMID 29087512, 27924024, 21187389
- Sgpp1 (sphingosine-1-phosphate phosphatase 1): chromatin immunoprecipitation assay, inferred by curator [GTRD, TRED, TRRUST]; PMID 17202159, 16670084, 29087512, 27924024
- Sh2d1a (SH2 domain containing 1A): chromatin immunoprecipitation assay, inferred by curator [GTRD, TRED, TRRUST]; PMID 15459902, 17202159, 29087512, 27924024
- Sltm (SAFB-like, transcription modulator): chromatin immunoprecipitation assay, inferred by curator [GTRD, TRRUST]; PMID 29087512, 14760865, 27924024
- Spp1 (secreted phosphoprotein 1): chromatin immunoprecipitation assay, inferred by curator [GTRD, TRED, TRRUST]; PMID 17202159, 16670084, 29087512, 27924024
- Srf (serum response factor): chromatin immunoprecipitation assay, inferred by curator [GTRD, TRED]; PMID 27924024, 17202159
- Tal1 (T cell acute lymphocytic leukemia 1): chromatin immunoprecipitation assay, inferred by curator [GTRD, TRED]; PMID 27924024, 17202159
- Tbx21 (T-box 21): chromatin immunoprecipitation assay, inferred by curator [GTRD, TRRUST]; PMID 29087512, 27924024, 22438254
- Tgfbr2 (transforming growth factor, beta receptor II): chromatin immunoprecipitation assay, inferred by curator [GTRD, TRED, TRRUST]; PMID 17202159, 27924024, 29087512, 14976186
- Thbd (thrombomodulin): chromatin immunoprecipitation assay, inferred by curator [GTRD, TRRUST]; PMID 19091791, 29087512, 27924024
- Thy1 (thymus cell antigen 1, theta): inferred by curator [TRED]; PMID 17202159
- Tie1 (tyrosine kinase with immunoglobulin-like and EGF-like domains 1): inferred by curator [TRED]; PMID 17202159
- Timp1 (tissue inhibitor of metalloproteinase 1): inferred by curator [TRED, TRRUST]; PMID 8557686, 17202159, 29087512
- Tlr4 (toll-like receptor 4): chromatin immunoprecipitation assay, inferred by curator [GTRD, TRRUST]; PMID 29087512, 27924024, 15537384
- Tnfrsf10b (tumor necrosis factor receptor superfamily, member 10b): inferred by curator [TRED]; PMID 17202159
- Tnfrsf8 (tumor necrosis factor receptor superfamily, member 8): chromatin immunoprecipitation assay, inferred by curator [GTRD, TRED]; PMID 27924024, 17202159
- Vegfa (vascular endothelial growth factor A): chromatin immunoprecipitation assay, inferred by curator [GTRD, TRRUST]; PMID 12119294, 29087512, 27924024
- Vwf (Von Willebrand factor): inferred by curator [TRED, TRRUST]; PMID 17202159, 29087512, 10210321
- Wap (whey acidic protein): chromatin immunoprecipitation assay, inferred by curator [GTRD, TRED]; PMID 27924024, 17202159
- Zeb1 (zinc finger E-box binding homeobox 1): chromatin immunoprecipitation assay, inferred by curator [GTRD, TRRUST]; PMID 21317430, 29087512, 17615296, 27924024
- Zfp354c (zinc finger protein 354C): chromatin immunoprecipitation assay, inferred by curator [GTRD, TRED]; PMID 27924024, 17202159
